Curated Gene Ontology annotations of one organism
Evidence codes: ISS sequence or structural similarity

cytoplasm (cellular component, GO:0005737)
- AhR 1 (Aryl hydrocarbon receptor): located in, ISS

nucleus (cellular component, GO:0005634)
- AhR 1: located in, ISS

nuclear receptor activity (molecular function, GO:0004879)
- AhR 1: enables, ISS

response to xenobiotic stimulus (biological process, GO:0009410)
- AhR 1: involved in, ISS

Organism: Spheniscus humboldti
